Set: Cell wall
Species: Homo sapiens
Database: Enrichr library Jensen COMPARTMENTS
Set type: proteins located in a subcellular compartment
Resource: http://compartments.jensenlab.org/

Genes (896):
18S, 28S, ABCG4, ABI3, ACD, ACE, ACE2, ACLY, ACP5, ACSS2, ACTA1, ADAM8, ADCY10, ADGRL4, ADH5, ADK, ADSL, ADSS2, AGL, AGPS, AHCY, AK9, AKT1, AKTIP, ALAD,
ALB, ALDH7A1, ALG1, ALG11, ALG12, ALG3, ALG5, ALG6, ALG8, ALS2, AMPH, AMY1A, AMY1B, AMY1C, AMY2A, ANAPC13, ANKRD54, AOAH, AOC3, AOX1, APCDD1, APCS, APEH, APEX1, APP,
ARAF, ARHGAP1, ARPP21, ARSD, ART3, ART5, ARX, ASB1, ASB14, ASPA, ATF7, ATN1, ATP12A, ATP2C1, ATP4A, ATP6V0A1, ATP6V0A2, ATP6V0A4, AZIN2, B4GALT1, BAG1, BAG5, BCR, BEX3, BIN3,
BPI, BPIFA2, BRIX1, BSCL2, BSG, BTNL2, C3, C3W5P5, C4B, C4BPA, C5, CA1, CA2, CA5A, CA8, CABIN1, CABYR, CAD, CALM1, CALM2, CALM3, CALR, CAMP, CARD9, CASC3,
CASD1, CASP1, CAT, CAVIN4, CBS, CCDC136, CCL11, CCL17, CCL2, CCL20, CCL3, CCL4, CCL4L1, CCL5, CCL7, CCNC, CCNI, CCR1, CCR5, CCR7, CD14, CD19, CD1A, CD1B, CD1C,
CD1D, CD1E, CD209, CD248, CD276, CD2AP, CD4, CD40, CD40LG, CD6, CD68, CD69, CD79A, CD80, CD83, CD86, CD8A, CDAN1, CDC42, CDIPT, CDK2, CDR1, CDR2, CDSN, CEACAM5,
CELA3A, CELA3B, CELF3, CEMP1, CES1, CES2, CFAP97, CFHR1, CFP, CHIA, CHIC2, CHIT1, CIPC, CLEC2A, CLEC4E, CLEC6A, CLEC7A, CLPB, CLPP, CLPX, CLYBL, CMAS, CMPK1, CNOT11, CNOT6,
CNOT8, CNR1, COASY, COMT, CPED1, CPS1, CR1, CRH, CRHR1, CRIP1, CRP, CRYBG1, CRYGD, CRYGS, CSF2, CSF3, CSN2, CTAG1B, CTDSP2, CTSA, CTSC, CTSH, CTTNBP2, CWH43, CXCL1,
CXCL10, CXCL11, CXCL14, CXCL2, CXCL5, CXCL6, CXCL8, CXXC5, CYP51A1, CYREN, CYTH1, CYTH3, CYTH4, DAND5, DAZAP2, DCD, DDO, DDX41, DECR1, DEFA1, DEFA1B, DEFB1, DEFB103A, DEFB103B, DEFB4A,
DEFB4B, DEGS1, DENND2B, DLAT, DLL1, DMBT1, DMKN, DMXL1, DNAH12, DNAJC22, DNM2, DOLK, DPAGT1, DPEP1, DPM1, DPM2, DPM3, DSCR8, DTX4, DUSP1, DUSP11, DUSP5, DYNLRB1, DYNLT1, ECE1,
ECHDC1, EEF1A1, EFS, EIF3B, EIF5A, ELANE, ELF3, ELN, EMB, EMILIN1, ENGASE, ENO1, ENTPD2, ENY2, EPC1, EPGN, EPHA5, EPHA6, EPX, EREG, ERF, ERH, ERICD, ESCO2, ESX1,
EVC, EXO1, EXOC1, EXOC3, EXOC7, EXOG, F12, F2, F3, FANCB, FAR1, FBXO3, FCGBP, FCGR1A, FCGR3A, FCGR3B, FCN2, FCN3, FDFT1, FLNC, FMN1, FOLH1, FOS, FOXG1, FOXP3,
FRMD6, FRZB, FSCB, FUS, FUT6, FXYD1, GALE, GALP, GAPDH, GAS1, GBA1, GBGT1, GCN1, GCNT1, GCNT2, GCNT4, GDE1, GDF15, GFM1, GGT1, GH2, GHITM, GIPC1, GLA, GLB1,
GLDN, GLI3, GLRX5, GLS, GLS2, GLYATL1, GMDS, GML, GNB1L, GNLY, GNPDA1, GNPDA2, GOLGB1, GOLPH3, GP2, GP5, GPR132, GPR139, GRHPR, GRPEL1, GRPEL2, GSAP, GTPBP1, GTPBP4, GULP1,
GUSB, GYS1, GYS2, GZMB, GZMK, HAL, HBS1L, HCCS, HEXB, HGD, HGS, HHEX, HINT1, HIP1, HIPK3, HK1, HLA-DRB5, HMGA1, HMGA2, HPGDS, HR, HRG, HSD11B2, HSD17B6, HSP90AA1,
HSPA4, HSPD1, HSPE1, HTRA1, HTRA3, ICAM1, IDI1, IDNK, IFIT5, IFNA1, IFNA16, IFNB1, IFNG, IL10, IL13, IL17A, IL17RA, IL18, IL1A, IL1B, IL1R1, IL2, IL3, IL31RA, IL4,
IL4I1, IL5, IL6, IMPA1, INS, IRAK1, IRAK2, IRF6, IRX3, IRX5, IRX6, ISYNA1, ITGA2, ITGA2B, ITGAM, ITGAX, ITLN1, IZUMO2, JMJD6, JUN, KANTR, KCNH1, KCNH6, KCNH8, KDELR1,
KHDRBS3, KIF23, KLHDC2, KLHL27, KLK11, KLK4, KNG1, KRT10, KRT17, KRT19, KRT20, KRT24, KRT7, LACTB, LAMB2, LAMTOR5, LAP3, LARGE1, LARS1, LBP, LCE1A, LCMT1, LEMD3, LGALS3, LGALS7,
LGALS7B, LHFPL5, LIAS, LIF, LIN9, LINC01191, LIPJ, LIPM, LIPN, LLGL1, LMAN1L, LMOD1, LOX, LPO, LPP, LRBA, LRP3, LRTOMT, LSM4, LSP1, LTA, LTBP3, LUC7L3, LY6G5C, LY96,
LYPD4, LYZ, LYZL6, MALAT1, MAN1B1, MAN2B1, MAN2C1, MANBA, MAP2K1, MAP2K2, MAPK1, MAPK14, MAPK3, MAPK7, MAPK8, MAPKAPK5, MAPKBP1, MARCO, MAS1, MASP2, MASTL, MBL2, MCF2L2, MCHR2, MECR,
MED28, MEG8, MEOX2, MFAP2, MFRP, MGAM, MGAT2, MGAT4C, MID2, MIOX, MLLT1, MLST8, MMD, MMP1, MMP9, MN1, MNS1, MOGS, MPEG1, MPI, MPL, MPO, MPPE1, MRAP, MRC1,
MRPL58, MSL3, MSMO1, MSRA, MSRB2, MTM1, MTO1, MTOR, MTR, MUC5B, MVD, MYC, MYCBP2, MYD88, MYO5A, MYOM2, MYRF, MYZAP, NAA80, NAALADL1, NACAD, NAGA, NAGK, NBEAL2, NDST1,
NDUFA6, NDUFAB1, NELFCD, NFKBIA, NHERF1, NIF3L1, NIN, NLRC4, NLRP3, NLRP6, NME1-NME2, NMUR2, NOBOX, NOD1, NOD2, NONO, NOS2, NOTO, NSF, NSL1, NT5M, OAT, ODC1, OGA, OGG1,
OLR1, OMA1, OMD, OPRK1, OXA1L, OXSM, PACRG, PADI2, PADI4, PAICS, PAOX, PAPSS1, PAX1, PAXX, PCBP4, PCSK6, PDC, PDCL, PDE6B, PDHB, PDXK, PDXP, PDZK1IP1, PGA3, PGA4,
PGA5, PGAM1, PGBD1, PGD, PGK1, PGLS, PGLYRP1, PGLYRP2, PGLYRP3, PGLYRP4, PGM2, PHC3, PHEX, PHKA1, PHKB, PHOSPHO2, PI3, PIGA, PIGC, PIGG, PIGM, PIGN, PIGO, PIGQ, PIGW,
PIM1, PIM2, PKD2, PKDCC, PLB1, PLEK, PLEKHB1, PLEKHM3, PLG, PLGLB2, PLP1, PLS1, PMM1, PMPCA, PNLIP, POLA1, POLG, POLI, POLR2D, POMGNT1, PPA1, PPAN, PPCDC, PPCS, PPIG,
PPME1, PPP1R8, PPP3CA, PPP3R1, PPP4R3A, PPP4R3B, PPP6R2, PRB2, PRDM10, PRDM6, PRF1, PRKCA, PRKCSH, PRODH, PROK2, PRR11, PRSS27, PSD2, PTAFR, PTGDR, PTGS2, PTOV1, PTPA, PTPN13, PXYLP1,
PYCR1, PYDC1, PYURF, R3HCC1L, RAB11A, RAB11B, RAB2A, RAB3IL1, RABAC1, RAC2, RACK1, RAD51, RASA1, RASD2, RCAN2, RDH11, REG3A, RFK, RGL1, RGL4, RGPD2, RIC1, RIPK2, RIT1, RNASE3,
RNASE7, RNASE9, RNH1, RO60, RORA, RPA1, RPE, RPN2, S100A8, SAA1, SAA4, SACM1L, SAMD5, SAMHD1, SAMTOR, SBK1, SCAF4, SCARNA14, SCGB1D4, SCP2, SCRN3, SDE2, SDHD, SELL, SENP7,
SEPHS2, SEPTIN7, SERP2, SERPINA4, SERPINB10, SERPINB5, SERPINB6, SERPINB8, SERPINB9, SERPINF2, SERPINH1, SERTAD3, SFMBT1, SFN, SFTPA2, SFTPB, SFTPC, SFTPD, SGTB, SHC2, SHF, SHMT1, SIAE, SIGLEC12, SIL1,
SKAP2, SLC10A3, SLC26A2, SLC35A2, SLC35D2, SLC38A5, SLC5A7, SLC6A12, SLC75A1, SLCO2A1, SLK, SLPI, SMOX, SMPD2, SNAI2, SND1, SNORD82, SNRPA, SOCS1, SOCS3, SOD1, SP3, SPAG1, SPAG11A, SPAG11B,
SPDEF, SPG11, SPG7, SPTSSB, SPX, SQLE, SRC, SRPX2, SSC5D, SSR1, STAC3, STRADB, STRN, SUGCT, SULT1A1, SULT1A3, SULT1E1, SUMF2, SYK, TAAR1, TALDO1, TBX22, TCF20, TCHH, TCIRG1,
TCOF1, TCP10L3, TECR, TF, TFDP3, TFPI, TGDS, TGFB1, TGFBI, TGM1, TGM3, TGM4, THRB, TICAM2, TIMP1, TKT, TLR1, TLR10, TLR2, TLR3, TLR4, TLR5, TLR6, TLR7, TLR9,
TMBIM6, TMEM131, TMEM259, TMEM37, TMSB15A, TNF, TNFRSF10A, TNFRSF1A, TOX2, TP63, TPI1, TPK1, TPO, TPSAB1, TREM1, TREML2, TRIM21, TRIM31, TRIM54, TRIM8, TRIT1, TRR-TCT2, TSLIG2, TSPAN4, TTR,
TUB, TUBB4A, TWIST1, TXK, TXNDC12, U4, UAP1, UCHL3, UGDH, UGP2, UNK, UPRT, USP45, UTS2R, UXS1, VANGL1, VANGL2, VAPB, VAX1, VCX, VEGFA, VPS13B, VTN, VTRNA1, WDTC1,
WFDC13, WFDC5, WNT10A, WRNIP1, XK, XPO1, XYLB, YAP1, YEATS4, YJU2B, ZBTB22, ZFP36L2, ZFP62, ZNF2, ZNF318, ZNF398, ZNF470, ZNF569, ZNF84, ZNF875, ZNF92
